# MLX (MAX dimerization protein MLX)

Organism: Homo sapiens
Source: ChEA3 tissue library, osteoblast
Content: genes co-expressed with the factor in samples of this tissue

Co-expressed genes (300):
ACOT7 PSMD8 RABEPK SEC13 EIF3I GFUS ELP6 MRTO4 UBE2M MYG1 RAN CLIC1 EIF6 PSMC4 ERCC1 MANF MRPL37 MPDU1 CDK2AP2 NUDC MRPL24 DAP3 IMP4 UBE2N NTMT1
FXN MCRIP1 PSMC5 NUBP1 TIMM50 SRA1 PMM1 SSR2 HMBS TIMM23 EBNA1BP2 CIB1 POLR2C EIPR1 NUTF2 RRP36 ARPC3 CSTF3 SLC25A11 PRDX6 DPM2 BRMS1 MRPL3 PDZD11 HARS1
ZDHHC16 EIF2B2 CTNNBL1 GTF2E2 TIMM22 SCO2 DDX49 SNU13 PSMC3 GRPEL1 ADRM1 GALE RTF2 RHOG ANKRD54 GTF2F1 URM1 FAM50A CCT7 PTGES2 NME1 PSME3IP1 TOR1A COPZ1 UTP6
KXD1 GLRX3 PRELID1 KARS1 UFD1 RNF25 DNAJC8 KCTD17 BYSL IDH3G PES1 ZNRD2 PDCL3 POLDIP2 ATG101 PPIL1 PSMB5 CHLSN PHB1 PINX1 RSL1D1 WDR46 CCDC124 ECHS1 NME2
COPE CREB3 CCDC137 TBCB EIF5A CSNK2B RPS6KB2 CCT8 VDAC2 ADISSP RRP9 HMOX2 ELOF1 PUF60 TWF2 PSMB7 HAX1 MDH2 RRP7A MLST8 RP3-461F17.3 TXN2 EEF1B2 SAP30BP MTFP1
NAA10 IDH3A MRPL17 RFXANK EMD CCT5 NABP2 EIF2B3 PARK7 COPS3 LAMTOR1 MED18 TOMM40 MRPL15 PPIE ORMDL2 CCDC86 VDAC1 FLAD1 VPS72 CDC123 PSMB2 R3HCC1 PDLIM4 TCP1
HSPBP1 OAZ1 TRAPPC4 BANF1 CLPP SHLD1 NOP16 HPCAL1 BABAM1 UTP4 FARSA CFAP20 MLF2 GSS TRMT6 GNG5 PA2G4 ASCC2 SNRPA LSM4 SLC35F2 DYNLL1 PSMB4 PPCDC NHP2
CHMP6 MRPL4 STYXL1 DCTPP1 AP2S1 BUD23 PSMG1 PFDN1 VPS25 CCT3 NOP56 POP7 METTL1 SAMM50 PSMD13 MRPS12 ATP5MC3 IFRD2 PFDN2 JMJD6 C1QBP GOSR2 TOMM22 PSMD7 NOP10
UBE2L3 SLC25A5 MED27 PSMF1 PSMA7 ZCCHC17 NLE1 MRPL58 PNP SSNA1 MRPL9 ECE2 SGTA RUVBL1 APEX1 SF3A3 PYCR3 PARL DRG1 PSMD4 VMA12 MRPL43 COMMD9 CCT2 ABRACL
S100A16 BAK1 FABP5 OTUB1 C11orf98 SRSF7 APEX2 NR2C2AP TMX2 DNTTIP1 MRPL2 HSD17B10 EMC4 C19orf48P CYC1 TXNL4B CMTM7 EEF2KMT TSG101 ITPA GABARAP DAD1 GMPPB PNO1 ARMC6
ALKBH1 GEMIN7 POLR2E ASMTL SNRNP25 MRPL12 MRPS18A BOP1 NSUN5 EBP MYDGF PPM1G SDHAF4 ILF2 RFC2 POP4 AGAP2 EIF3K CLTA OLA1 SGF29 DMAC2 MANBAL MTCH2 PRDX2
CHCHD2 RANBP1 PSMB6 PRMT5 PPIA ZFPL1 CDC6 RALY ARPC4 LENG1 NELFE SDHB AATF TACO1 LGALS1 AGMAT RRP12 LYAR TIMCC PPP1CA TAX1BP3 RELL2 CYB5B RFT1 COPS6
